Organism: Bos taurus
Source: Gene Ontology annotations
Aspect: biological process
Evidence codes: IBA biological aspect of ancestor; IEA electronic annotation; ISS sequence or structural similarity

Genes annotated directly (4):
- GNAT3 (G protein subunit alpha transducin 3): involved in, IBA
- GNAT1 (G protein subunit alpha transducin 1): involved in, IEA; IBA
- RGS9BP (regulator of G protein signaling 9 binding protein): involved in, IBA
- REEP6 (receptor accessory protein 6): involved in, ISS

Genes annotated directly: involved in, IEA (9):
- CACNA1F (calcium voltage-gated channel subunit alpha1 F)
- CEP250 (centrosomal protein 250)
- CNGB1 (cyclic nucleotide gated channel subunit beta 1)
- GNAT2 (G protein subunit alpha transducin 2)
- GRM6 (glutamate metabotropic receptor 6)
- GUCY2F (guanylate cyclase 2F, retinal)
- PRCD (photoreceptor disc component)
- RPE65 (retinoid isomerohydrolase RPE65)
- TULP1 (TUB like protein 1)

GO term: detection of light stimulus involved in visual perception
The series of events involved in visual perception in which a light stimulus is received and converted into a molecular signal.
Identifier: GO:0050908
Synonyms: sensory detection of light during visual perception; sensory detection of light stimulus during visual perception; sensory transduction of light during visual perception; sensory transduction of light stimulus during visual perception; visual perception, detection of light stimulus; visual perception, sensory transduction during perception of light
Parent terms: is a detection of light stimulus involved in sensory perception; part of visual perception
